Organism: Xenopus tropicalis
Source: Alliance of Genome Resources disease annotations
Evidence codes: IEA electronic annotation

Associated genes (16):
- ace (angiotensin I converting enzyme): implicated via orthology, IEA based on Ace (Rno)
- agtr1 (angiotensin II receptor type 1): marker via orthology, IEA based on Agtr1a (Rno)
- agtr2 (angiotensin II receptor type 2): implicated via orthology, IEA based on Agtr2 (Rno)
- apoe (apolipoprotein E): implicated via orthology, IEA based on Apoe (Rno)
- hbegf (heparin-binding EGF-like growth factor): implicated via orthology, IEA based on HBEGF (Hsa)
- il1b (interleukin 1 beta): implicated via orthology, IEA based on Il1b (Rno)
- inf2 (inverted formin, FH2 and WH2 domain containing): implicated via orthology, IEA based on inf2 (Dre)
- LOC105946938 (interleukin-1 beta-like): implicated via orthology, IEA based on Il1b (Rno)
- mmp1 (matrix metallopeptidase 1): implicated via orthology, IEA based on Mmp1 (Rno)
- mmp9.2 (matrix metallopeptidase 9 gene 2): marker via orthology, IEA based on Mmp9 (Rno)
- pla2g7 (phospholipase A2 group VII): implicated via orthology, IEA based on PLA2G7 (Hsa)
- plekha7 (pleckstrin homology domain containing A7): implicated via orthology, IEA based on Plekha7 (Rno)
- pparg (peroxisome proliferator activated receptor gamma): implicated via orthology, IEA based on Pparg (Rno)
- rgs2 (regulator of G-protein signaling 2): marker via orthology, IEA based on Rgs2 (Rno)
- rnls (renalase, FAD-dependent amine oxidase): marker via orthology, IEA based on Rnls (Rno)
- serpine1 (serpin peptidase inhibitor, clade E (nexin, plasminogen activator inhibitor type 1), member 1): marker via orthology, IEA based on Serpine1 (Rno)

Further genes annotated to more specific terms (40):
actn1, actn2, actn3, actn4, actr3, agt, anln, anxa5, apol3, casp9, ccl4, cd2ap, cmas, crb2, hspb1, lipc, LOC101731336, LOC101731406, LOC105946710, LOC116412125, lpl, mmp2, myo1e, myo9a, nphs2,
nr3c1, pax2, pias1, plce1, ppp3ca, ppp3cb, rap1gap, shh, srgap1, tmem63c, tnfaip2, trim8, trpc6, vldlr, vwf

Disease: glomerulosclerosis
A glomerulonephritis that is characterized by hardening of the glomerulus in the kidney.
Identifier: DOID:0050851
Parent terms: is a renal fibrosis; is a glomerulonephritis
Child terms with annotated genes: focal segmental glomerulosclerosis (47)
